Disease: Polyarteritis Nodosa
Species: Homo sapiens
Database: DisGeNET, all sources
UMLS: C0031036
Class: Disease or Syndrome

Score 0.3 or more (1):
ADA2

Score below 0.1, mostly text-mined (69):
- TP53 (tumor protein p53)
- ACTB (actin beta)
- KRAS (KRas proto-oncogene, GTPase)
- MEFV (MEFV innate immunity regulator, pyrin)
- TNF (tumor necrosis factor)
- CIP2A (cellular inhibitor of PP2A)
- ACR (acrosin)
- ADA (adenosine deaminase)
- ADAM10 (ADAM metallopeptidase domain 10)
- BCL6 (BCL6 transcription repressor)
- BRCA1 (BRCA1 DNA repair associated)
- ENTPD5 (ectonucleoside triphosphate diphosphohydrolase 5)
- CDC20 (cell division cycle 20)
- COL11A1 (collagen type XI alpha 1 chain)
- CSF2 (colony stimulating factor 2)
- CTLA4 (cytotoxic T-lymphocyte associated protein 4)
- CTNNB1 (catenin beta 1)
- ELF3 (E74 like ETS transcription factor 3)
- ESRRA (estrogen related receptor alpha)
- F2 (coagulation factor II, thrombin)
- HMGB1 (high mobility group box 1)
- PRMT2 (protein arginine methyltransferase 2)
- HSPD1 (heat shock protein family D (Hsp60) member 1)
- IL1B (interleukin 1 beta)
- IL2 (interleukin 2)
- JAK1 (Janus kinase 1)
- LAMP2 (lysosome associated membrane protein 2)
- LEP (leptin)
- LEPR (leptin receptor)
- MCAM (melanoma cell adhesion molecule)
- MET (MET proto-oncogene, receptor tyrosine kinase)
- MMP8 (matrix metallopeptidase 8)
- MPO (myeloperoxidase)
- MSN (moesin)
- MYC (MYC proto-oncogene, bHLH transcription factor)
- NOTCH1 (notch receptor 1)
- PTEN (phosphatase and tensin homolog)
- RAD52 (RAD52 DNA repair protein)
- RPS19 (ribosomal protein S19)
- CX3CL1 (C-X3-C motif chemokine ligand 1)
- TERT (telomerase reverse transcriptase)
- HSP90B2P (heat shock protein 90 beta family member 2, pseudogene)
- TRE-TTC3-1 (tRNA-Glu (anticodon TTC) 3-1)
- VEGFA (vascular endothelial growth factor A)
- INPP4B (inositol polyphosphate-4-phosphatase type II B)
- WASF1 (WASP family member 1)
- PTTG1 (PTTG1 regulator of sister chromatid separation, securin)
- ADGRG1 (adhesion G protein-coupled receptor G1)
- DLEU1 (deleted in lymphocytic leukemia 1)
- PRPF8 (pre-mRNA processing factor 8)
- HHLA2 (HHLA2 member of B7 family)
- TREH (trehalase)
- SF3B1 (splicing factor 3b subunit 1)
- GCA (grancalcin)
- CD274 (CD274 molecule)
- HSPA14 (heat shock protein family A (Hsp70) member 14)
- CLDN18 (claudin 18)
- CHMP3 (charged multivesicular body protein 3)
- CRTAC1 (cartilage acidic protein 1)
- FBXW7 (F-box and WD repeat domain containing 7)
- ERAP2 (endoplasmic reticulum aminopeptidase 2)
- SLFN11 (schlafen family member 11)
- PCAT4 (prostate cancer associated transcript 4)
- POTED (POTE ankyrin domain family member D)
- MACC1 (MET transcriptional regulator MACC1)
- MIR30A (microRNA 30a)
- LOC100288966 (POTE ankyrin domain family member D-like)
- BLACAT1 (BLACAT1 overlapping LEMD1 locus)
- LOC107985770
